Gene set: RTN1
Organism: Homo sapiens
Source: Harmonizome dataset MSigDB Cancer Gene Co-expression Modules
Set type: co-expressed gene
Association: gene-gene associations by co-expression of genes across collections of microarray samples
Measurement: gene expression by microarray or RNA-seq
reticulon 1. This gene belongs to the family of reticulon encoding genes. Reticulons are associated with the endoplasmic reticulum, and are involved in neuroendocrine secretion or in membrane trafficking in neuroendocrine cells. This gene is considered to be a specific marker for neurological diseases and cancer, and is a potential molecular target for therapy. Alternative splicing results in multiple transcript variants. [provided by RefSeq, Jul 2011] (NCBI Entrez Gene Database, 6252)
Link: http://www.broadinstitute.org/gsea/msigdb/cards/GNF2_RTN1

Genes (52):
CTNND2 INA KIF3C RTN1 DCLK1 MLLT11 KIF5C SRGAP2 STMN4 CAMK2N1 ADGRB3 WDR47 FAM131B TMEM35A GDI1 GAP43 GNAO1 NRXN1 MYT1L TUBB GPM6A DOCK3 RALYL GAD1 NAP1L3
KIF1B C14orf132 GABBR2 SOBP SNAP91 RFPL1S STXBP1 MAPT TRIM2 YWHAH DYNC1I1 NMNAT2 SCN3B NCAN KCNQ2 ANK2 FXYD6 CLIP3 ACTRT1 ATP9A RGS7 ASTN1 ADCY1 NRXN2 CSPG5
CDK5R1 DNAJC6
